Organism: Gallus gallus
Source: Gene Ontology annotations
Aspect: molecular function
Evidence codes: IEA electronic annotation

Genes annotated directly (1):
- GJA5 (gap junction protein alpha 5): enables, IEA

Further genes annotated to more specific terms (1):
GJC3

GO term: gap junction channel activity involved in cardiac conduction electrical coupling
A wide pore channel activity that enables a direct cytoplasmic connection from one cardiomyocyte to an adjacent cardiomyocyte. The gap junction passes electrical signals between the cells contributing to cardiac conduction.
Identifier: GO:0086075
Parent terms: is a gap junction channel activity involved in cell communication by electrical coupling
Child terms with annotated genes: gap junction channel activity involved in atrial cardiac muscle cell-AV node cell electrical coupling (1); gap junction channel activity involved in AV node cell-bundle of His cell electrical coupling (2); gap junction channel activity involved in bundle of His cell-Purkinje myocyte electrical coupling (1)
